# SOX9 (SRY-box transcription factor 9)

Organism: Homo sapiens
Source: ChEA3, ReMap ChIP-seq library
Content: genes near the strongest ChIP-seq peaks of the factor, merged over experiments

Putative targets (1448):
UPK2, BCL9L, MIR4492, RN7SL688P, MIR5684, JUNB, ZFP36, MIR4530, PLEKHG2, HES1, CIC, ERF, ADAP1, FOSB, H3C11, ERCC1, H4C13, PRDX2, LTBP3, H1-5, MIR6088, ZNRD2-DT, ZNRD2, RN7SL215P, H2AC16,
PPM1N, FAM89B, HOXB6, HOXB3, MALAT1, GSK3A, CLDN6, HOXB8, THOC6, TNRC18, HCFC1R1, RPL18, SPHK2, TNFRSF12A, TRIM7, H3C12, H2AC17, H2BC17, ISOC2, ELF3-AS1, RNASEH2A, CHMP2A, EHBP1L1, RTN2, MIR196B,
HOXA10-AS, CLDN9, VASP, MED29, UBE2M, MZF1-AS1, PAF1, SACK1E, NOC2L, KLHL17, IRF2BP1, ELF3, HOXB5, MIR6807, DBP, HOXA9, H4C5, OVOL1, IER2, STX10, HOXA7, TRIM41, MIR4638, TMEM63A, PLEKHN1,
CCDC106, ZNF628, CLCF1, PTOV1-AS1, JUP, OVOL1-AS1, PTOV1, MIR4749, LINC01962, RNU7-26P, RNF224, TRIM28, H2BC7, HOXB9, H2BC8, H2AC7, BHLHE41, RN7SL525P, H2AC8, CYSRT1, SCYL1, MIR3619, PTOV1-AS2, ZNF581, H3C2,
H4C2, EPHA2, ZNF580, IGFLR1, NTMT1, SLC34A3, MIR642A, H2AC4, PIK3C2B, PARD6B, HOXA3, H3C4, SSPN, RNF208, U2AF2, RN7SKP239, POLD4, CEBPB, TRAF4, CEBPB-AS1, ZFP36L2, HOXA10, AP5B1, PSENEN, LINC01126,
GIPR, U2AF1L4, SERTAD3, H3C6, ID1, HOXB-AS4, HOXA6, KMT2B, MIR6740, MIR3193, H2BC3, ZBTB45, H3C3, LIN37, CREB3L4, H4C1, SPINT1-AS1, MIR6737, PPP1R14B, FKBP2, SPINT1, IRF2BP2, TLCD1, ZFTRAF1, SLC39A1,
SPACA4, KIFC2, TBC1D17, MIR6124, ZNF784, FBXL19, SHISA7, NDOR1, FBXL19-AS1, TMEM203, RPS16, CNN2, NEK8, H3C1, SUPT5H, PLCB3, FASTK, TMUB1, PNKP, PTK6, ABALON, LINC01273, TPRN, IRS2, TUBB4B,
AKT1S1, PRR19, CRTC2, MARCKSL1, AGAP3, H1-3, ZFPM1, HNRNPL, FOXH1, SMAD6, MDM4, PERM1, RNU6-2, IRF3, MZF1, SNORD4B, PPP1R16A, TMEM259, ABCA7, BCL2L12, HOXA11-AS, SNORD42A, BCL2L1, KRT18, MYC,
LZTS2, MIR196A1, SERTAD1, HOXA5, PAFAH1B3, SDC4, SNORD4A, HOXA11, PPP1R13L, DHRS3, TRIB1, VEGFB, H4C4, TLE3, POLR1G, QPCTL, SNRPD2, CDK5, MAP1LC3B, BICDL2, WDR90, KRT8, HOXB7, UBC, FLYWCH2,
CASC11, GABARAP, H1-1, H4C6, PDGFA, HRC, NOXO1, GFER, COX19, FOSL1, PHF23, CA11, MIR5188, SLC4A2, SNORD42B, FBXO31, IER5L, HES4, ECH1, ISG15, TBL3, TMEM143, DNAJC4, SYNGR4, PPP1R14D,
TONSL, MILIP, MAFG, CCDC85B, DEAF1, FOXA3, SLC35A2, RPL23A, RN7SL836P, LINC00592, H4C7, LINC02874, H1-2, NEAT1, NBEAL2, KRT7, CIMIP2A, PRMT1, ZMYND8, FIBP, MIR5189, SYMPK, CXXC5, H3C7, JTB,
RHOF, TRPM4, HSPB6, RAB34, LASP1, H2BC9, PROSER3, TMC6, NAT14, CXXC5-AS1, MIR425, NDUFAF3, C9orf50, AHNAK, MIR191, PRSS22, LINC01089, TACC3, GPR137, TMEM129, RN7SL657P, MRPL20, CCNL2, SETD1B, PIM2,
MAF1, LBHD1, RN7SL329P, LINC01342, DALRD3, ZNF526, TMC8, CCDC12, DEDD2, RNF151, HOXB4, CNOT12, UQCC3, LINC01730, SYNGR3, MIR10A, MIRLET7A3, H2AC15, MYPOP, ELP5, UBXN1, MCRIP2, GRHL2, DLGAP1-AS2, H2BC15,
BCL3, MIR6800, C19orf33, METTL26, SYS1, HEXIM2, ARHGEF19-AS1, RHOT2, DVL2, SNORA78, SAMD11, TRPT1, STPG3, SNHG9, TONSL-AS1, RPS2, TUSC2, CTDNEP1, TM4SF1-AS1, TIMM17B, TM4SF1, WDR97, PQBP1, EML2, NUDT22,
SYS1-DBNDD2, MRPL43, FLAD1, MIR4754, MIR661, SHARPIN, ACTN4, SIRT7, TWNK, RPS5, ZNF865, ZBTB7B, MIR4763, PYCR1, TNS2, STPG3-AS1, LLGL2, SNORA57, MIRLET7B, CSKMT, C11orf98, HYAL2, MIR6757, LENEP, PPFIA3,
NELFB, MIR6893, KRT80, GPT, LRRN4CL, C19orf73, MIR6747, PIM3, DYNLT4, PSD, PEDS1, PEDS1-UBE2V1, CAPN10-DT, CAPN10, MIR21, BTBD19, MYADML2, GNG3, SNORA64, HSD17B1, H4C12, ABTB2, RASSF1-AS1, MIR4258, MIR4648,
LINC01186, LINC00184, TM7SF2, CKS1B, MTA2, GREP1, H3C8, DLGAP1-AS1, COASY, SHC1, MIR4750, RNF225, TRNP1, FIZ1, LINC00880, SMAD7, CTF1, EEF1G, ARHGEF16, SNORA10, MIR6821, SSNA1, EMD, RPL10, CYP2W1,
ANAPC2, CDC25B, RNU6-450P, TUT1, DENND4B, EHD1, HOXA4, RASSF1, CENPB, ROM1, EIF1, BSCL2, RNU6-384P, EML3, YIF1B, ZMYND10-AS1, PLK3, TALDO1, CYC1, WDR6, ZNHIT2, PTPRH, DPP9, IL40, PIDD1,
RPLP2, TSEN54, H2BC10, RNF223, SNORD96A, ZNF524, FBXL15, CASKIN2, ANXA2, MYH14, HOXA-AS3, SRMS, MAPK11, TFEB, FLNA, SNORA52, ACTL10, TRABD2A, BCL7C, KCNK6, WDR74, RNU2-2, ZNF837, SSC5D, TMEM278,
TMEM179B, SNORD95, FNDC11, ANKRD65, MIR8085, RNU6-1238P, FBXL18, MIR192, NOTUM, MIR194-2, PNPLA2, ZBTB32, SHROOM1, SNORA70, HEXIM1, PPDPF, ANO8, GTPBP3, MIR762, MIR6748, MIR612, LINC02560, RHBDL1, CEBPA, TMEM223,
MIR5088, SULT2B1, SLC33A2, CEBPA-DT, LINC01770, ABHD8, DDA1, MIR6514, RNU7-1, SIX5, SNTB1, PRR7, TMSB10, B3GAT3, PTMA, ANKMY1, VWA1, C12orf57, MAPK12, SLBP, NDUFB10, TMEM145, MIR194-2HG, PRR7-AS1, ZMYND10,
TAF6L, CUEDC2, VPS28, MRPL49, GANAB, SYT5, ZNF584, UAP1L1, ASIC3, ORAI3, PCYT2, EML2-AS1, SLC25A22, PGC, GPR35, FAU, C20orf144, IMPDH2, RNPEPL1, SURF2, CTSW, TNFRSF1A, SURF1, DMPK, ZNF692,
IRF1, INTS5, RUNX2-AS1, PRRT2, PTPN6, TUBA1B, STX5, EZR-AS1, WFIKKN1, SSRP1, MOGS, MIR6750, TSSK3, LAMA5-AS1, PANO1, TECR, MAZ, EZR, SNORD36C, RN7SL391P, SCAF1, DM1-AS, MED25, RARG, LAMA5,
SNORD36A, C11orf68, RINL, AP4M1, CBLC, GSK3B, TMEM190, DRAP1, ZHX2, SNORD36B, MCM7, LTBR, KLF6, CYB561D2, BAD, FUZ, CRACR2B, NKILA, AGRN, NPRL2, IL11, MAN1B1-DT, LINC00543, SPEF1, PROCA1,
LINC01977, ZMIZ1-AS1, AURKAIP1, MAN1B1, SNORD24, KCNK7, ZMIZ1, ZCWPW1, MEPCE, PRSS8, NAGLU, MIR1244-1, LIN7B, HNRNPF, PPP1R35, MIR6749, RHPN2, TSC22D4, MIR6822, KLF1, ARHGEF19, SPACDR, POLR2G, SAPCD2, DNASE2,
H4C11, PAGR1, RPL7A, AP5S1, C19orf25, MED22, STUB1, RPL3L, GCDH, NXF1, TSHZ1, PGAP3, PMEPA1, WBP1, RN7SL22P, MIDN, ROCK2, CA9, FOSL2, NYAP1, MRGBP, MLX, HNRNPUL2-BSCL2, HNRNPUL2, RAB13,
NECAB3, PTGR3, CATSPERG, TTC9C, SPRED2, SETD1A, CASC19, IGF2BP3, CSRNP1, MRPL53, KRT7-AS, RRAS, TMEM238, NIBAN2, BLVRB, SNORD22, CDC42BPG, NPB, RNA5SP192, DNAAF3, CDC42EP4, RN7SL66P, CD151, ZNF598, MIR146B,
SCNN1A, RPL28, NPW, TMEM134, ARHGEF39, USP3, MIR330, SNORD30, EHF, RNU6-118P, MINCR, SLC50A1, MIR106B, USP5, ESRP2, RECQL4, CDCA3, MIR93, AXIN2, LRRC14, RAD9A, MIR25, MIR23A, GIGYF1, C1orf159,
ZFP36L1, RNU5E-6P, MIR27A, CIRBP, MIR24-2, SNORD28, HM13-AS1, SPTBN4, RACK1, MAP2K3, ABCC3, ATN1, PDXK, ESAM, MAMSTR, SNORD27, RPS21, RNPEP, PYGB, HOTTIP, TUFT1, NR4A2, SNORD26, H2AC14, H3C10,
SNORD25, ZBTB3, ZBTB7A, H2BC14, MIR6773, TYMP, EFNA1, MYOF, TOR4A, SNHG1, H2AX, ZNF367, CHKA, LINC02205, SLC3A2, VSIG2, FLYWCH1, INO80B-WBP1, BEST2, LMBR1L, INO80B, COPS6, TMEM184A, PYM1, P2RX3,
ANKRD10, HMGA1, LINC01004, SLC45A4, RHOV, C6orf132, DDIT4, CCNL1, CIMAP1B, FTH1, MIR6835, NR1D1, H2AC13, PRX, MVP, H2BC13, LGALS4, FOXQ1, ALYREF, DDIT4-AS1, ODAD1, SPRYD3, ARHGAP45, AP1S1, MIR4653,
CEND1, BAHCC1, ZNF672, KRT86, SLC9A8, MIR6805, KMT2E, SNORD3J, LRP5, MED24, PUSL1, SP1, RNU4-10P, DPM3, HYAL1, H4C8, DGKA, KMT2E-AS1, GIPC1, IPO4, ATG2A, P3H4, ACAP3, PER1, GARIN5B,
HOXA13, C2CD2L, GET4, RBBP8NL, FKBP10, PPP2R5B, PEX16, DUSP28, GCAT, EMP3, UBE2S, PKM, VGF, F12, TPI1, LRRC23, ARRDC2, ANAPC11, MMP25, FAT1, RN7SL219P, GLI4, JMJD8, ERBB2, ZNRF3-AS1,
KAT8, ROGDI, DGKH, MIR6727, KLF5, LINC02454, PLEKHG6, PYGO2, RNU6-927P, LARGE2, MIR554, ZNF764, SLC38A2, MIR6513, SSH3, KRT15, CCNO, ITGB7, GATD1, KCNK4, RNU6-1093P, CBX4, REEP6, PCSK4, THRA,
HMBS, MIR6730, ATP5F1D, SDR42E1, LINC01816, SYCE2, TERF2, CABLES2, KAT5, BEST4, TENT5B, H2BC26, BICRA, RPL23, H1-0, H2AC25, SEPTIN12, ARMC7, TM9SF1, SMIM22, POP7, THEM6, MCIDAS, TMEM115, BRAT1,
NRARP, EFEMP2, CIRBP-AS1, CNPY4, MIR5695, MIR4316, CLDN7, TAF6, AP2S1, PKMYT1, SULF2, ENO2, BCAM, MYO18A, RNU5A-1, TAS1R3, KRT19, MIR4740, TMBIM1, LEFTY1, TMEM107, SNORD118, KLF10, RNU5E-4P, MEIS2,
SCO2, OGFR, ITGB4, MGAT4B, VAMP2, PDZD7, TMEM80, GRK6, INTS11, CPTP, RNU6-708P, TMEM105, SFXN3, PLA2G15, ACTG1, DHH, GPR152, ITPKC, DNAJC17, SNORA21, ENTPD2, RPS27, SCRT1, SQSTM1, TAF10,
MIR629, CABP4, RNU5E-1, PLAUR, ANKRD13D, OGFR-AS1, MIR6751, CATSPERQ, SLC52A2, LRRC24, COQ8B, TPM2, TTC31, PARP16, KCTD2, ZFYVE19, SNX15, GPATCH1, H2BC6, PGCKA1, ZNF3, EPB41L1, MIR4666A, TBC1D10C, MBLAC1,
ATP5F1EP2, LFNG, USP21, CCDC142, S100A6, TPX2, RNU6-919P, MIR6883, E2F1, ALDH3B1, FBXL6, MIR33B, MIR639, DTX4, LINC02038, PCBP1-AS1, SET, HDAC10, OR2B2, CALR, TNNI3, MXRA8, RNASEH2C, SMUG1, SMIM29,
MIR6777, ST3GAL1, ESYT1, ZC3H10, MYADM, RAB20, NACC1, MIR4728, DNAJB1, RNU6-362P, PNKD, KDELR1, TEAD3, MRPL28, SPSB2, DLL4, AAMP, ITGB8, EPN1, ABHD11, BICDL3P, GPAA1, MIR608, DMWD, RAD23A,
GADD45GIP1, BORCS6, SHB, HPCAL1, MIR6515, MIR6808, FOXF2-DT, SLC39A4, NR2F1, RNU5B-1, RPL41, HOOK2, EPS8L2, EXOC3L1, FARSA, SLC27A5, E2F4, MATCAP1, TPP1, RNU7-195P, MIR6510, CCND1, COX6B2, LGALS1, KLHDC7B,
SPRED1, CATSPERZ, SRSF10, IQCE, TRMT1, DPAGT1, S100A5, PRKD2, HYAL3, NAA80, NR2F6, ALDOA, SREBF1, MIR589, FARSA-AS1, RN7SL265P, TMEM78, WDR73, CBARP, C8orf82, MIEN1, PADI3, POLR2L, CCDC107, CDK2,
UPK3A, SNORA21B, ESYT2, PPOX, ZNF696, FGF9, CORO1B, BCKDK, NRGN, PFN3, RN7SL762P, TSEN2, VPS37C, NUDT8, NECTIN2, MIR3615, NHERF1, REC8, ABCB6, NR2F1-AS1, FAM174C, MIR6879, PTGES2, SNORA70H, TSPAN4,
CDC42EP2, MIR324, PTGES2-DT, CALML3-AS1, ARL16, PEX10, ADM5, ARHGEF1, UFC1, MIR4669, MAP3K11, SNORA24B, SLURP1, FLNB, MIR548A2, MEF2D, CAMK2N1, MIR4761, CDT1, PLXNB2, HGS, PCNX3, CYP1B1-AS1, RN7SL385P, CPT1A,
RN7SL573P, DMBX1, MTCL1, SRSF9, PIEZO1, DYNLL1, WBP2, UNC93B1, FGF19, WEE1, SYNGR2, LDB1, IRF9, MIR6786, MRPL12, MIR3175, ZNF747, GACAT2, TBX2-AS1, LINC02875, TSSK4, TBC1D24, SMARCC2, MAFK, ARHGAP12,
FZD8, ASPSCR1, E2F3, ZNF579, MIR4683, VPS18, SP3, MAGIX, HOXA-AS2, KIAA2013, PCAT1, ATXN1, FOXO3, MNT, ARL2-SNX15, PRRT3-AS1, RBCK1, ARL2, MYL6, NTN3, ITGA3, TRIM47, ANKRD10-IT1, MIR200CHG, DVL1,
KLK10, MIR6847, UCKL1, LRATD2, TUBB1, TANK, PMEL, DUSP12, HGH1, FRMD8, ZNF688, HMGN4, SYVN1, SCEL, MYL6B, CUEDC1, TTYH3, ARID3A, CALML3, ESRRA, PRSS36, DNAJB14, TAGLN2, TAFAZZIN, RMND5B,
MIR200C, CDK6, LIPE, UNC45A, RN7SL309P, FXYD4, RAB5B, BMF-AS1, ELMO3, MIR7111, CHD2, SLC25A25-AS1, TBX10, TMEM210, SLC16A5, MIR4758, KDM6B, APRT, RNA5SP383, HCG11, EEIG1, SURF6, STOML2, SECISBP2, DEDD,
BEST1, FLT3LG, ATP5PD, TINAGL1, RNF41, NABP2, PIH1D1, MIR1293, CTSZ, SAE1, KLK9, GRIN3B, SDF2L1, LINC00456, FREY1, MIR141, BHLHE40-AS1, PSMG3-AS1, UNC13D, ALDH16A1, LINC00659, H2AZ1, PARP12, ZC3H4, PDGFB,
RBM15B, GPRC5A, NMB, SH3BP5L, BHLHE40, DNASE1L1, PLCD3, ING1, CISH, BTG1, EXOSC4, GRIN2D, TNNT1, POU2F2, MGAT2, RN7SL566P, IFRD2, STX1A, MAPKAPK3, NT5C, DAND5, RPL36AL, GASAL1, PRR14, ATP8B1,
ZNF500, DCUN1D3, CHD8, ERI2, PCBP1, CCT6A, CYTH2, PSPH, WDR24, NADK, CARS2, MIR3124, MIR6726, KMT5C, CALB2, NOL12, FSCN2, GNB2, RPL10A, ANXA2R, PLP2, ARRDC1, UBALD1, KISS1R, PTPRCAP,
MGRN1, DEPTOR, LRBA, MRPL58, MYL11, CCNG2, HDDC3, RNF44, CDHR2, ACY3, SYT8, LRRC26, TBC1D10B, UCKL1-AS1, CATSPERH, APC2, EIF3I, NPDC1, LYRM1, MIR200B, MRPS34, EME2, VPS51, RASSF10, MIR4284,
SP6, TMEM234, S100A10, MANCR, MALINC1, DCDC2B, PDXP, AXIN1, MIR6768, DBNDD2, TUBGCP6, PFDN2, NIT1, CDX2, SMG7, LINC01619, MIR1229, SP2, SMG7-AS1, C10orf95-AS1, NFKBID, PURA, UBE2I, LMF1, BAIAP3,
ITGA6, SLC12A9-AS1, ANO9, RN7SL838P, SIGIRR, FKRP, GDF15, NHERF2, PSMC3IP, OGFOD2, PCNA, RN7SL396P, MIR3621, HCST, SOX8, SNORA22B, CDS2, ACBD4, MIR3189, PSMG3, PIGO, STRN4, NME3, YWHAG, NANOS2,
PPRC1, TOX4, CPSF1, MLF2, TP53TG5, OST4, FABP6, KLK8, TMEM86B, VPS11, SNORA15, SUMF2, ILK, TRIP6, ZMYND19, SOWAHA, CHD7, RAB2B, HERC3, KIF22, ZIC2, TESC, TESC-AS1, MIR5580, CHMP4A,
RRP8, PRICKLE4, MIR328, QARS, RNA5SP473, RN7SL2, ZBTB35, YY1, PKN3, IQCC, MICALL2, SLC25A45, MANF, LINC01607, ZG16B, MIR200A, FBRS, DENND3, RPS6KB2-AS1, TEDC2, HEY1, DGAT1, MIR6875, SNORD83B, IZUMO2,
LINC02086, PTMS, GALR3, RNU6ATAC18P, RUFY3, CPT1C, CPLANE2, CCDC116, ARHGAP33, GPRC5C, ZNF512B, ATP5F1E, BICRA-AS1, CD79A, SPATA6L, C10orf95, ZNF436-AS1, NANOS3, ZNF497, MIR5702, S100A3, HOXA2, ABCB11, ZNF436, VKORC1,
ATG9A, LINC01775, ATRIP, ANKZF1, GEMIN7, KLHDC9, NUBP2, MARK4, PRRT3, DNAAF2, RN7SL466P, DCPS, GRB7, PELATON, SYTL2, TMCO6, ZNF48, ZKSCAN1, MIR4505, INTS6-AS1, TPM4, TGM2, R3HDM4
